Organism: Schizosaccharomyces pombe
Source: Gene Ontology annotations
Aspect: biological process
Evidence codes: IGI genetic interaction; IMP mutant phenotype; IPI physical interaction

Genes annotated directly (2):
- cdc25 (protein tyrosine phosphatase Cdc25): involved in, IMP PMID:9278510
- cdc2 (cyclin-dependent protein kinase Cdk1/Cdc2): involved in, IPI with chk1 PMID:26131711; IGI with chk1 PMID:9042863; IMP PMID:9278510

GO term: response to mitotic G2 DNA damage checkpoint signaling
A process that occurs in response to signals generated as a result of mitotic G2/M transition DNA damage checkpoint signaling.
Identifier: GO:0072435
Synonyms: mitotic G2/M transition DNA damage checkpoint effector process; response to mitotic G2/M transition DNA damage checkpoint signaling; response to signal involved in mitotic G2/M transition DNA damage checkpoint
Parent terms: is a response to mitotic cell cycle checkpoint signaling; is a response to G2 DNA damage checkpoint signaling
